Organism: Schizosaccharomyces pombe
Source: PomBase single-locus phenotype annotations

Genes whose perturbation gives this phenotype (1):
- tef102 (translation elongation factor EF-1 alpha Ef1a-b): tef102+ (wild_type, Overexpression, cell growth assay) PMID:10526238

Phenotype: sensitive to cytochalasin D
A phenotype observed in the vegetative growth phase of the life cycle in which cells show increased sensitivity to cytochalasin D. Cells stop growing (and may die) at a concentration of cytochalasin D that allows wild type cells to grow.
Identifier: FYPO:0003617
Synonyms: hypersensitive to cytochalasin D; sensitive to cytochalasin D during vegetative growth
Parent terms: is a increased sensitivity to chemical during vegetative growth
